Disease: Van Maldergem syndrome 2
Species: Rattus norvegicus
Database: Alliance of Genome Resources disease annotations
Description: A Van Malergem syndrome that has material basis in homozygous or compound heterozygous mutation in the FAT4 gene on chromosome 4q28.
Identifier: DOID:0080586
Synonyms: VMLDS2
Parent terms: is a Van Maldergem syndrome
Evidence codes: IEA electronic annotation

Associated genes (1):
- Fat4 (FAT atypical cadherin 4): implicated via orthology, IEA based on FAT4 (Hsa), ft (Dme)
